a-SKI (SKI)
Homo sapiens, Harmonizome dataset NURSA Protein Complexes

Set type: protein complex
Association: protein-protein complex associations by identification of protein in complex recovered using IP-MS
Measurement: protein complex by immuno-precipitation followed by mass spectrometry

Genes (69):
- ACTG2 (actin gamma 2, smooth muscle)
- ACTL6A (actin like 6A)
- ALYREF (Aly/REF export factor)
- BRD8 (bromodomain containing 8)
- CSTF2T (cleavage stimulation factor subunit 2 tau variant)
- DCD (dermcidin)
- DDX17 (DEAD-box helicase 17)
- DDX39A (DExD-box helicase 39A)
- DDX5 (DEAD-box helicase 5)
- DMAP1 (DNA methyltransferase 1 associated protein 1)
- DOCK2 (dedicator of cytokinesis 2)
- DSG1 (desmoglein 1)
- DYNC1H1 (dynein cytoplasmic 1 heavy chain 1)
- EEF1A2 (eukaryotic translation elongation factor 1 alpha 2)
- EP400 (E1A binding protein p400)
- EPC2 (enhancer of polycomb 2)
- EPSTI1 (epithelial stromal interaction 1)
- FLNA (filamin A)
- GATAD2B (GATA zinc finger domain containing 2B)
- GTF2I (general transcription factor IIi)
- H2AC7 (H2A clustered histone 7)
- H2BC10 (H2B clustered histone 10)
- HNRNPK (heterogeneous nuclear ribonucleoprotein K)
- HSP90AA1 (heat shock protein 90 alpha family class A member 1)
- HSP90AB1 (heat shock protein 90 alpha family class B member 1)
- HSPA1B (heat shock protein family A (Hsp70) member 1B)
- HSPA2 (heat shock protein family A (Hsp70) member 2)
- HSPA5 (heat shock protein family A (Hsp70) member 5)
- HSPA8 (heat shock protein family A (Hsp70) member 8)
- HSPB1 (heat shock protein family B (small) member 1)
- HSPD1 (heat shock protein family D (Hsp60) member 1)
- KCTD20 (potassium channel tetramerization domain containing 20)
- LMNA (lamin A/C)
- MAD1L1 (mitotic arrest deficient 1 like 1)
- MBTD1 (mbt domain containing 1)
- MORF4L1 (mortality factor 4 like 1)
- MRGBP (MRG domain binding protein)
- NAT10 (N-acetyltransferase 10)
- NDRG1 (N-myc downstream regulated 1)
- NUMA1 (nuclear mitotic apparatus protein 1)
- PCBP3 (poly(rC) binding protein 3)
- PHGDH (phosphoglycerate dehydrogenase)
- PRPH (peripherin)
- RBBP7 (RB binding protein 7, chromatin remodeling factor)
- RPL11 (ribosomal protein L11)
- RPL13 (ribosomal protein L13)
- RPL7 (ribosomal protein L7)
- RPL8 (ribosomal protein L8)
- RPLP0 (ribosomal protein lateral stalk subunit P0)
- RPS3 (ribosomal protein S3)
- RUVBL1 (RuvB like AAA ATPase 1)
- RUVBL2 (RuvB like AAA ATPase 2)
- SAR1A (secretion associated Ras related GTPase 1A)
- SRP14 (signal recognition particle 14)
- TARDBP (TAR DNA binding protein)
- TNPO2 (transportin 2)
- TOP2A (DNA topoisomerase II alpha)
- TRIM21 (tripartite motif containing 21)
- TRIP13 (thyroid hormone receptor interactor 13)
- TRRAP (transformation/transcription domain associated protein)
- TUBA1C (tubulin alpha 1c)
- TUBA3E (tubulin alpha 3e)
- TUBB (tubulin beta class I)
- TUBB2A (tubulin beta 2A class IIa)
- TUBB4B (tubulin beta 4B class IVb)
- TUBB6 (tubulin beta 6 class V)
- VIM (vimentin)
- VPS72 (vacuolar protein sorting 72 homolog)
- YEATS4 (YEATS domain containing 4)
